# protein phosphorylation variant WBPhenotype:0001349

Organism: Caenorhabditis elegans
Source: WormEnrichr library Phenotypes WormBase 2018
Set type: genes associated with a phenotype

Genes (10):
cul-5, hsp-90, K08A8.4, K08A8.8, larp-1, mek-1, R119.5, shc-1, taf-4, vhl-1
